# familial adenomatous polyposis 4

Organism: Mus musculus
Source: Alliance of Genome Resources disease annotations
Evidence codes: IEA electronic annotation

A familial adenomatous polyposis characterized by the development of multiple colonic adenomas in adulthood, often with progression to colorectal cancer and that has material basis in compound heterozygous mutation in the MSH3 gene on chromosome 5q11.

Associated genes (1):
- Msh3 (mutS homolog 3): implicated via orthology, IEA based on MSH3 (Hsa)

Identifier: DOID:0080412
Synonyms: FAP4; MSH3-RELATED ATTENUATED FAMILIAL ADENOMATOUS POLYPOSIS
Parent terms: is a familial adenomatous polyposis; is a autosomal recessive disease
